Transcription factor: ZMAT4 (zinc finger matrin-type 4)
Species: Homo sapiens
Database: ChEA3 tissue library, upper GI
Content: genes co-expressed with the factor in samples of this tissue

Co-expressed genes (300):
MTRF1LP1, CHCHD2P3, RP11-348H3.2, TUBBP9, RP1-140K8.2, TPTE2P1, MTND1P15, CTA-246H3.11, OTOG, RP11-366M4.17, RPL5P7, RP11-1029F8.1, ZNRF2P2, KCNA5, MTND2P32, RP11-15B17.2, EDNRB, SNX19P1, AC007204.3, RP11-556G22.1, TRPC6P1, OR8C1P, VGLL2, MT1HL1, RPL7P59,
CH17-472G23.1, ORMDL2, RP11-323I15.3, NEUROD6, ZBTB8OSP2, ZFP1, MTCO1P19, RAD9B, TTC31, ANGPTL5, CES5A, AC006987.4, RP11-329A14.1, RPS2P35, ZNF804A, MTUS2, AC111200.2, TSLIG1, RAPSN, ZSCAN9, RPL21P112, DNM1, EEF1AKMT3, AMD1P3, RP11-28P17.3,
CCT4P2, ARID2, SLC4A10, ENO4, RPL23AP16, CLEC2B, CHRNA4, ZNF603P, NMNAT1P1, RPS3AP30, RP11-326E7.1, RPL23AP93, RP11-93K22.1, TPT1P12, NRIP3, PGGT1B, RP11-757C15.4, SKP1P1, ATF2, USP8P1, CH17-431G21.1, CYP4A22, AC104451.2, TBCAP2, TP53,
H3C9P, RP11-390M11.1, ZNF559-ZNF177, METTL6, RP11-119F7.3, EID2B, RP11-47F1.1, RP11-70F11.2, FABP5P10, AC129778.2, NR1D2, RP1-99E18.2, PRM3, SEC31B, RP4-640E24.1, TAS2R10, RP11-6C10.1, HMGN1P10, AC006445.6, SENP1, ZFHX4, BDNF, RPL7AP66, MVB12A, RP11-315D16.2,
NOL8, HSD17B2, RPS3AP6, RPA2, RPUSD2, PSTK, HNRNPA1P55, FABP5P1, RP11-638L3.4, KRT8P51, COQ5, C9orf40, PPM1B, B9D1, RP11-220I1.4, CHCHD2P9, CYP27C1, MSX2, DLX1, HLA-DQB2, GPSM1, AC010980.2, DPRXP4, TCF12, RADIL,
RP11-576C12.1, TSC1, ENPP7P10, ELOBP1, CDC23, EPHA4, GPR63, RPS2P4, NR2F2, PLEKHA5, MIR9-1HG, TAF7, REV1, CTD-2158P22.4, RP11-462D18.2, RPL21P123, GDPD1, ATAD2B, TMEM132C, RP11-389O22.4, EPDR1, OR2A9P, TNRC6C, CEP78, DLL3,
MEGF10, TMEM143, PON3, HNRNPA1P6, DYNC1I1, GAS1, CCDC198, ANKRD39, ACAA1, LEPROTL1, HCFC2, SLC12A8, IL17B, ZNF284, ZNF449, ERLEC1, RANBP6, NDUFAF4, HOXA5, RP11-507K12.1, RCBTB1, CEP63, PTN, FREM1, SPOP,
ZNF804B, FLRT1, RPL21P7, MRPL10, TMEM213, NAP1L1P1, H3C6, HSPA1A, MAU2, DCN, MTND6P3, GPSM3, DIRAS3, GGCX, ANOS1, CHD9, RP11-287J9.1, MTND4P6, RBM12B, SPHKAP, CCDC127, ABCG5, RP11-12M9.4, RP11-367O10.1, TOMM20P4,
RPL23AP83, ELOCP32, PDE1A, NDUFAF4P1, PCDHA6, SLC25A15P3, RP11-570J4.1, TAFA1, MZT1, INSC, DUTP6, NDUFA11, TAMALIN, RPL17P51, ROBO2, CNTN3, EFNB3, RPL23AP46, RP11-161H23.8, OACYLP, PTMAP8, LIN28B, HPS3, KLHL23, RSPH14,
GPC4, TASOR2, FRRS1L, ARMC12, CTDSPL, HOXA2, RP11-382H24.2, RLBP1, CCDC144CP, RP11-613F7.1, CNRIP1, PGBDF, RPS18P1, RP11-261C10.7, RPS3AP49, CEP85, ST13P21, FTLP1, CTD-2213F21.1, INTS9, EZH1, RP11-501C14.9, NCMAP, RP11-686D22.7, DNM1P34,
SEMA4D, RP11-567M21.3, ZNF570, OPCML, FTH1P10, MSC, CTD-2302E22.1, AC138517.4, ACOX3, AP000347.4, GUSBP3, SEMA6A, EIF4E, FRMD8P1, OBI1, MDK, RPL18P11, RPS23P2, ZNF41, RP11-48B14.1, RP11-458I7.1, PRAF2, TMEM156, RP11-168J18.6, FBXW10,
NPIPB6, MYBPHL, JPH1, TLX2, KIAA1958, ZNF532, FOS, HTR2C, RP11-95P9.1, ZNF708, OR7E104P, RP1-309K20.6, FAN1, IL17RD, CPHL1P, NPHS1, PPP1R9A, ZNF618, CSNK1G3, STKLD1, RP11-558O12.1, MYCN, RBPMS2, RP11-112N19.2, SEMA3D
